Compound: FENOTEROL
Species: Homo sapiens
Database: Probes & Drugs

Targets (17):
- ADORA3 (adenosine A3 receptor): biochemical pActivity 4.94
- OPRM1 (opioid receptor mu 1): biochemical pActivity 4.67
- CYP3A4 (cytochrome P450 family 3 subfamily A member 4): biochemical pActivity 4.4
- NPSR1 (neuropeptide S receptor 1): biochemical pActivity 5.2
- MC3R (melanocortin 3 receptor): biochemical pActivity 5.0
- MC4R (melanocortin 4 receptor): biochemical pActivity 4.81
- FFP: biochemical pActivity 4.05
- ADRB2 (adrenoceptor beta 2): agonist; biochemical pActivity 6.55; cellular pActivity 7.22; drug target
- ADRA1A (adrenoceptor alpha 1A): biochemical pActivity 5.2; cellular pActivity 5.19
- MAPK1 (mitogen-activated protein kinase 1): biochemical pActivity 5.4
- SLC6A3 (solute carrier family 6 member 3): biochemical pActivity 4.98
- SLC6A2 (solute carrier family 6 member 2): biochemical pActivity 4.74
- PTGS1 (prostaglandin-endoperoxide synthase 1): biochemical pActivity 4.85
- ADRB1 (adrenoceptor beta 1): agonist; biochemical pActivity 6.25; cellular pActivity 7.96
- ADRB3 (adrenoceptor beta 3): agonist; biochemical pActivity 6.5; cellular pActivity 7.66
- SLC6A4 (solute carrier family 6 member 4): biochemical pActivity 5.38
- HTR2A (5-hydroxytryptamine receptor 2A): biochemical pActivity 5.47
